# absent iridophore

Organism: Xenopus tropicalis
Source: Xenbase phenotype annotations

Absence of iridophore.

Genes whose perturbation gives this phenotype (1):
- hps6 (HPS6, biogenesis of lysosomal organelles complex 2 subunit 3): TALEN PMID:27595926

Identifier: XPO:0125451
Synonyms: missing iridophore
